REL (REL proto-oncogene, NF-kB subunit)
Homo sapiens, ChEA3 tissue library, retina

Content: genes co-expressed with the factor in samples of this tissue

Co-expressed genes (300):
MTRFR, MYLK3, APOL4, WDPCP, CCDC122, CFAP69, XAF1, SHISA9, TMEM212, ALG11, CYB5R4, FBXO15, CYSLTR1, HELB, ZC3H11D, MYORG, PARP15, CFAP54, ZNF670-ZNF695, TMEM182, HNRNPA1P54, AL023806.1, L2HGDH, FAM228B, ERVW-1,
GBP4, KLRD1, FCRL5, ORC4, ANKRD36BP2, FAM47E, ASB3, SPTLC3, ZNF571, SHC4, CCDC144A, ANKRD20A19P, TOGARAM2, ZNF519, FSIP2, CYP46A1, CCDC125, SULT1B1, NFX1, LINC02898, GRAMD4P3, CCDC169, ATP5F1AP10, ACSM2A, RP11-153M7.3,
OLA1P3, MORC4, PCDHA4, DYNAP, TMC2, GOLGA2P11, LCLAT1, VNN3P, GSTO2, CCDC30, ACSM2B, WTIP, ATP9B, PTPRC, ADAM32, SLC35E3, ABCC9, RP11-504P24.3, CMSS1, C4orf36, REXO1L1P, ZSCAN30, KCNJ15, DNAH3, NXNL2,
HYAL4, ASTN2, GNRHR2, CFAP92, TPH2, ANKLE1, RP11-159F24.2, POTEC, WFDC11, MUC3A, RP11-74M13.4, AKR1B15, RP11-536C10.3, SLC9A4, LIMS3, FRK, CYB5R5, SLFN12L, SCIMP, C16orf54, C12orf76, HHLA2, CYP3A5, SPATA6L, INO80C,
SPINK1, CORIN, MX2, CLEC4E, KCNJ6, CPN2, IQCF3, KYNU, RP11-307A17.2, MAB21L3, CACNB4, HHLA1, RP11-526A4.1, SCGB3A2, SFT2D2, HLA-DQA1, MYOM3, KCNMB1, EPB41L4A, MTND5P32, PPIAL4G, TCAF2, TNFRSF9, ZNF675, TEX9,
WHAMMP3, CTC-281F24.3, STK33, KPNA5, WHAMMP2, NAALADL2, GALR1, HLA-L, SRD5A1, ABHD12B, C4BPB, SIGLEC10, CHST12, NECTIN4-AS1, FBXO24, FOXL2NB, RP11-455G16.1, HTN1, INTU, AC079753.4, KCNV1, ZNF383, ACKR2, GYG2P1, GPR82,
ODF2L, TBC1D8B, VWA3B, RP11-1217F2.17, FGF13, ALPK1, GIMAP1, CD1A, LDHAL6CP, OPHN1, KLHL33, ERICH3, GLIPR1L2, ADH4, EFHC1, TAC4, AL138479.3, SPC25, ARHGAP15, OR7A5, OR4A14P, SEC14L6, SUCLG2P4, SIGLEC8, AC004980.9,
OR11A1, POTEB, POU2AF1, GABRP, UTS2B, CLN5, OLR1, MTND2P13, AP4S1, CLLU1, MYO1F, IGFL2, AC073065.3, LRTOMT, NPAP1, TIGIT, PPP5D1P, GRIN2B, CFAP251, HYKK, MS4A2, C5AR1, ZKSCAN3, SLC19A3, ADAMTS4,
FTO, LST1, ANKRD26P1, KLF8, PATE4, PNLIPRP1, PGBD2, ABO, HERC2P8, SCIN, FIRRM, LILRB4, PIK3C2G, NEDD4, CASP10, EPPIN, ZNF480, ZNF44, AC009299.4, HERC2P5, RP11-551L14.4, AL596220.1, RPL3L, ZNF506, MTCO3P31,
B4GALNT2, FCAR, ADGRE2, FAM241A, PLA2G7, GYPA, ZNF471, CYP2C9, CDC20B, KIAA1328, RP11-402K9.1, MTO1, MGAT4C, ZNF562, ZNF585B, KIR3DX1, RPS6KA5, ANKRD20A3P, PMM2, RP11-574M7.1, SLC3A1, RGS13, MTCO3P13, ANKRD20A8P, RP11-749H20.3,
TMEM236, ZNF773, PRLHR, SLC11A1, MUC4, TTC34, HTN3, EFCAB5, CCDC144BP, RP5-1000K24.2, ATP10B, DELEC1, RP11-566K19.12, SHISAL2A, CNR2, SLC2A5, MACC1, LINC00680, F2RL3, ADAM29, KCNE4, C2orf81, PGM5P2, RP11-10O17.1, AC008072.1,
SPATA31D1, TMPRSS11BNL, CALB1, PDE11A, C10orf53, KIF6, MIPOL1, TPM3P9, LRRC74B, FAR2P1, AP002962.1, CHST6, CAPS2, TMPRSS11B, IFIT2, CHMP1B2P, RP11-9J18.1, SLAMF6, TCF23, NME7, CTD-2311M21.2, GADL1, TMEM45A, MPV17L, TRPV3
